# ESR2

Organism: Homo sapiens
Source: Harmonizome dataset ChEA Transcription Factor Targets
Set type: transcription factor
Association: target gene-transcription factor associations from low-throughput or high-throughput transcription factor functional studies
Measurement: association by data aggregation

estrogen receptor 2 (ER beta). This gene encodes a member of the family of estrogen receptors and superfamily of nuclear receptor transcription factors. The gene product contains an N-terminal DNA binding domain and C-terminal ligand binding domain and is localized to the nucleus, cytoplasm, and mitochondria. Upon binding to 17beta-estradiol or related ligands, the encoded protein forms homo- or hetero-dimers that interact with specific DNA sequences to activate transcription. Some isoforms dominantly inhibit the activity of other estrogen receptor family members. Several alternatively spliced transcript variants of this gene have been described, but the full-length nature of some of these variants has not been fully characterized. [provided by RefSeq, Jul 2008] (NCBI Entrez Gene Database, 2100)

Genes (419):
ABAT, ABCC5, ABHD2, ABHD8, ABTB3, ACAD10, ACER3, ACOT4, ACOX3, ADGRE5, ADORA1, AFAP1L2, AGAP11, AGO2, AKAP1, AKR1C2, ANGPTL4, ANK3, ANKRD1, ANKRD13D, ANKRD23, ANKRD33, APMAP, ARHGEF16, ARID4B,
ARRB1, ARRDC2, ASPSCR1, ATG16L2, ATP1B1, ATP2C2, ATP6V0A4, ATP6V0E1, ATP6V1C2, ATXN1, B3GALT4, B4GALT1, BACE1, BAG1, BANP, BARD1, BASP1-AS1, BATF, BCAM, BCL2, BCL3, BCL9L, BDKRB2, BICDL2, BMF,
BMP7, C14orf132, C17orf58, C1orf122, C1orf21, C1orf216, C1QTNF6, C6orf141, CA12, CALCR, CALML5, CAMK2G, CAP2, CAPN5, CAPN8, CCDC74A, CCDC92, CCN5, CCNP, CCPG1, CD55, CD82, CD9, CDC34, CDH1,
CDH10, CDH3, CDK6, CEBPA, CELSR2, CEMIP, CFAP206, CGN, CHD9, CHPT1, CHSY1, CLCF1, CLDN23, CLDN9, CLMB, CMSS1, CNST, CREBRF, CRISPLD2, CROT, CSRNP1, CSRP1, CTNND2, CTSD, CYB5A,
CYP1A1, CYP1B1, CYSRT1, DCAF4, DCDC2, DDX21, DDX47, DENND2C, DENND2D, DEPTOR, DHRS2, DHRS3, DIO1, DIP2C, DLL1, DNAAF1, DNAAF19, DNAJB6, DOCK1, DOCK8, DOK7, DOP1B, DSCAM, EDC3, EDN1,
EFHD1, EFNA1, EFR3B, ELF3, ENC1, ENTPD3, ENTPD8, EPHA2, EPS15L1, ERC2, ESR2, FAM174B, FAM234B, FAXDC2, FCAR, FKBP4, FLNB, FLVCR2, FREM2, FUT4, FXR1, FXYD3, GAB2, GALNT16, GDF15,
GDPD3, GFRA1, GLA, GNA14, GPR37L1, GPRC5A, GPRC5C, GPSM1, GRAMD1A, GRB10, GREB1, GREB1L, GSTM3, GTF2IRD1, H19, HCAR1, HEG1, HES1, HEY1, HIPK2, HK1, HOMER2, HOXC13, HPDL, HS6ST2,
HSPA4, HSPB8, IER2, IER3, IFT122, IGDCC3, IGFBP4, IGFL1, IGSF9, IL17RB, INSIG2, IRF2BPL, IRS1, IRS2, ISG20, ITGA5, JAK2, JPH3, JUNB, KANK1, KCNK1, KCNMA1, KEAP1, KHDC4, KLF9,
KLHDC9, KRT13, KRT15, KYNU, LAMC1, LATS2, LCP1, LDHD, LMCD1, LOC145837, LOC284379, LRIG1, LRRC8D, MACF1, MAOA, MARCKS, MB, MB21D2, MBNL2, MBOAT1, MCCC2, METTL2A, MICB, MID1IP1, MIDEAS,
MIDN, MITF, MREG, MTCP1, MTRR, MX1, MYB, MYC, MYEOV, MYH9, MYPN, N4BP3, NANS, NAV2, NBEA, NBPF1, NDRG1, NFIC, NHS, NKD2, NOCT, NOP16, NOTCH3, NPAS3, NPNT,
NRIP1, NT5C2, NUAK1, OGFR, OPA3, OPRL1, OSBPL7, P2RY6, P3H4, PACSIN1, PALM, PARM1, PCSK6, PCTP, PDLIM1, PDZK1, PFKFB3, PHLDB1, PIAS3, PIAS4, PID1, PIGB, PIP4K2A, PITPNC1, PKIB,
PKNOX1, PLAAT3, PLAC1, PLCG2, PLEKHF1, PLEKHF2, PLEKHN1, PLOD2, PLPP3, PNPLA7, PODXL, PPFIBP2, PPL, PPP2R2C, PRKCD, PRKRIP1, PRPS1, PRRT2, PRXL2A, PSTPIP2, PTGER3, PTGES, PTP4A2, PTRH1, PVT1,
QSOX1, RAB15, RAB26, RAB37, RAB4B, RAD54B, RALGDS, RAPGEFL1, RASA3, RASEF, RCAN1, RET, RHOB, RHOBTB3, RHPN2, RIMS3, RIPK4, RNF170, RPL13, RPL23AP42, RTL10, RUSC2, S100P, S1PR3, SASH1,
SDCBP, SEC14L2, SELENOT, SEMA3B, SEMA3E, SEPTIN9, SERPINA3, SFXN2, SGK1, SGK3, SH3BP4, SHANK2, SHROOM2, SIDT2, SIGIRR, SIK1, SLC16A6, SLC19A1, SLC22A23, SLC29A1, SLC2A1, SLC2A10, SLC37A3, SLC7A5, SLC9A2,
SLCO2A1, SLITRK4, SMARCA2, SNX29, SOCS3, SOX13, SOX18, SOX3, SOX9, SPATS2, SPIRE2, SPTBN2, SQSTM1, SRPK1, ST3GAL1, STC2, SULT2B1, SVIL, SYBU, TAX1BP3, TCF12, TDRD1, TFAP2C, TFF1, TGFB2,
TGFBRAP1, TGM2, THBS1, TIA1, TIPARP, TLN2, TMEM63A, TMEM79, TNFRSF12A, TNIP1, TNS3, TOM1L2, TOP1, TPD52L1, TRAK1, TSC22D3, TUFT1, UBTD1, UGDH, UNKL, USP10, VAMP5, VASN, VAV2, VPS9D1,
VTCN1, VWF, WBP4, WFS1, WIPI1, WNT7B, WSB1, WWC3, WWP2, XBP1, ZBED4, ZCCHC8, ZCWPW1, ZNF217, ZNF365, ZNF385A, ZNF462, ZNF703, ZNF823

Link: http://www.ncbi.nlm.nih.gov/gene/2100
